# metanephric glomerular mesangial cell proliferation involved in metanephros development

Organism: Rattus norvegicus
Source: Gene Ontology annotations
Aspect: biological process
Evidence codes: ISO sequence orthology; ISS sequence or structural similarity

The multiplication or reproduction of glomerular mesangial cells in the metanephros, resulting in the expansion of the population.

Genes annotated directly (2):
- Pdgfb (platelet derived growth factor subunit B): involved in, ISO
- Pdgfrb (platelet derived growth factor receptor beta): involved in, ISS; ISO

Identifier: GO:0072262
Parent terms: is a glomerular mesangial cell proliferation; is a cell proliferation involved in metanephros development; part of metanephric glomerular mesangium development
